Set: LINC02420
Species: Homo sapiens
Database: Enrichr library lncHUB lncRNA Co-Expression
Set type: genes whose expression correlates most with the named gene across public RNA-seq samples
Resource: https://amp.pharm.mssm.edu/lnchub/

Genes (100):
- ACVR1 (activin A receptor type 1)
- AFAP1L2 (actin filament associated protein 1 like 2)
- AFF1 (ALF transcription elongation factor 1)
- APLP2 (amyloid beta precursor like protein 2)
- ARL13B (ARF like GTPase 13B)
- ASAP2 (ArfGAP with SH3 domain, ankyrin repeat and PH domain 2)
- ATP13A4 (ATPase 13A4)
- ATP8A1 (ATPase phospholipid transporting 8A1)
- BMAL1 (basic helix-loop-helix ARNT like 1)
- CAND1 (cullin associated and neddylation dissociated 1)
- CAV2 (caveolin 2)
- CD55 (CD55 molecule (Cromer blood group))
- CLDN16 (claudin 16)
- CLIP4 (CAP-Gly domain containing linker protein family member 4)
- CNTN6 (contactin 6)
- COL8A1 (collagen type VIII alpha 1 chain)
- COL8A2 (collagen type VIII alpha 2 chain)
- CPAMD8 (C3 and PZP like alpha-2-macroglobulin domain containing 8)
- CRYBG3 (crystallin beta-gamma domain containing 3)
- CTNNAL1 (catenin alpha like 1)
- CTSB (cathepsin B)
- DAPK2 (death associated protein kinase 2)
- DCSTAMP (dendrocyte expressed seven transmembrane protein)
- DOCK3 (dedicator of cytokinesis 3)
- DOCK9 (dedicator of cytokinesis 9)
- DRC11 (dynein regulatory complex subunit 11)
- DTX4 (deltex E3 ubiquitin ligase 4)
- DUSP5 (dual specificity phosphatase 5)
- DUSP6 (dual specificity phosphatase 6)
- ECE1 (endothelin converting enzyme 1)
- ENTPD1 (ectonucleoside triphosphate diphosphohydrolase 1)
- EPHA4 (EPH receptor A4)
- FN1 (fibronectin 1)
- FOXE1 (forkhead box E1)
- FSCN2 (fascin actin-bundling protein 2, retinal)
- GABRB2 (gamma-aminobutyric acid type A receptor subunit beta2)
- GRAMD2B (GRAM domain containing 2B)
- HEG1 (heart development protein with EGF like domains 1)
- IGSF1 (immunoglobulin superfamily member 1)
- IL33R (interleukin 33 receptor)
- IRAK3 (interleukin 1 receptor associated kinase 3)
- ITGA9 (integrin subunit alpha 9)
- ITGB3 (integrin subunit beta 3)
- KCNQ3 (potassium voltage-gated channel subfamily Q member 3)
- KIAA1217 (KIAA1217)
- LCA5 (lebercilin LCA5)
- LCN12 (lipocalin 12)
- LMO3 (LIM domain only 3)
- LPAR5 (lysophosphatidic acid receptor 5)
- MAP3K5 (mitogen-activated protein kinase kinase kinase 5)
- MAPKAPK3 (MAPK activated protein kinase 3)
- MED13 (mediator complex subunit 13)
- MEGF9 (multiple EGF like domains 9)
- MGAT4C (MGAT4 family member C)
- MUC15 (mucin 15, cell surface associated)
- MUCL3 (mucin like 3)
- NOD1 (nucleotide binding oligomerization domain containing 1)
- NPC2 (NPC intracellular cholesterol transporter 2)
- NPM2 (nucleophosmin/nucleoplasmin 2)
- PDE1A (phosphodiesterase 1A)
- PDE5A (phosphodiesterase 5A)
- PDLIM1 (PDZ and LIM domain 1)
- PLPP3 (phospholipid phosphatase 3)
- PPP1R14C (protein phosphatase 1 regulatory inhibitor subunit 14C)
- PRICKLE1 (prickle planar cell polarity protein 1)
- PRMT8 (protein arginine methyltransferase 8)
- PROS1 (protein S)
- PRRG1 (proline rich and Gla domain 1)
- PTCHD4 (patched domain containing 4)
- RAPGEF3 (Rap guanine nucleotide exchange factor 3)
- RASA1 (RAS p21 protein activator 1)
- RBMS2 (RNA binding motif single stranded interacting protein 2)
- S100A5 (S100 calcium binding protein A5)
- SDC4 (syndecan 4)
- SGMS2 (sphingomyelin synthase 2)
- SH3BGRL2 (SH3 domain binding glutamate rich protein like 2)
- SHE (Src homology 2 domain containing E)
- SHROOM4 (shroom family member 4)
- SLC17A5 (solute carrier family 17 member 5)
- SLC27A6 (solute carrier family 27 member 6)
- SLC30A2 (solute carrier family 30 member 2)
- SLC34A2 (solute carrier family 34 member 2)
- SLC39A10 (solute carrier family 39 member 10)
- SNX1 (sorting nexin 1)
- SPOCK2 (SPARC (osteonectin), cwcv and kazal like domains proteoglycan 2)
- SPRING1 (SREBF pathway regulator in golgi 1)
- SYT14 (synaptotagmin 14)
- TANC1 (tetratricopeptide repeat, ankyrin repeat and coiled-coil containing 1)
- TCERG1L (transcription elongation regulator 1 like)
- TG (thyroglobulin)
- TMCC3 (transmembrane and coiled-coil domain family 3)
- TRHR (thyrotropin releasing hormone receptor)
- TSHR (thyroid stimulating hormone receptor)
- ZBED2 (zinc finger BED-type containing 2)
- ZFP36L1 (ZFP36 like 1 zinc finger CCCH-type)
- ZNF319 (zinc finger protein 319)
- ZNF430 (zinc finger protein 430)
- ZNF431 (zinc finger protein 431)
- ZNF486 (zinc finger protein 486)
- ZNF714 (zinc finger protein 714)
